CTD Gene-Chemical Interactions
Organism: Homo sapiens
Source: Harmonizome
Chemical-gene interactions curated from literature

PTGS2, TNFSF11 (epoxy resin AH-26)
SLC22A6, SLC22A8 (Cefotiam)
CES1, CYP11B2 (imidapril)
AFP, SHBG (4-(heptyloxy)phenol; An aromatic ether that has formula C13H20O2. (Chemical Entities of Biological Interest Ontology, CHEBI_34406))
GH1 (Propylene Glycol)
CYP1A1, CYP2A6, CYP2E1 (n-propyl disulfide)
CASP3 (ergosterol-5,8-peroxide)
ABCA1, ABCB1, AGT (efonidipine)
SOX17, VKORC1 (chlorophacinone; A diarylmethane that has formula C23H15ClO3. (Chemical Entities of Biological Interest Ontology, CHEBI_81796))
DHODH (HR 325)
IL13, IL4, IL5 (methylene diisocyanate)
DRD1 (NNC 112)
CASP3, CASP6, CASP9, CLN9 (dihydroceramide; A ceramide consisting of sphinganine in which one of the amino hydrogens is substituted by a fatty acyl group. (Chemical Entities of Biological Interest Ontology, CHEBI_31488))
CASP3 (omega-agatoxin-Aa4b)
SLC22A2 (brilliant green)
TGFB1 (Dahuang Zhechong pill)
AHR (lawsone; 1,4-Naphthoquinone carrying a hydroxy function at C-2. It is obtained from the leaves of Lawsonia inermis. (Chemical Entities of Biological Interest Ontology, CHEBI_44401))
AR, ESR1, GGT1, GPT, NR1I2 (chlorobenzilate; A diarylmethane that has formula C16H14Cl2O3. (Chemical Entities of Biological Interest Ontology, CHEBI_34626))
ADRB3 (amibegron)
UGT2B7 (denopamine)
AKT1, BECN1, PARP1 (divinyl sulfone; A sulfone compound having two S-vinyl substituents. (Chemical Entities of Biological Interest Ontology, CHEBI_53729))
CYP2E1, GPT, OTC (propylene dichloride)
PNPLA6 (phenyl valerate)
ABCB11, CYP3A4 (posaconazole)
ACHE (TAK 147)
CBR1, HIF1A (3,5-dihydroxy-4'-methoxystilbene)
CCL2, CCL4, CCL5, CXCL8, IL6R, VEGFA (lanatoside C)
AGT, NOS2 (Celiprolol)
NR3C1 (deflazacort)
SLC6A1 (NNC 711)
